PDIA3
Homo sapiens, miEAA, NPInter mature

microRNAs (54):
hsa-miR-105-3p, hsa-miR-106a-3p, hsa-miR-106b-3p, hsa-miR-1182, hsa-miR-1208, hsa-miR-1283, hsa-miR-132-3p, hsa-miR-1324, hsa-miR-140-3p, hsa-miR-150-3p, hsa-miR-154-3p, hsa-miR-1910-5p, hsa-miR-1914-3p, hsa-miR-193a-3p, hsa-miR-20b-3p, hsa-miR-212-3p, hsa-miR-219a-1-3p, hsa-miR-25-3p, hsa-miR-26b-3p, hsa-miR-2909, hsa-miR-3065-3p, hsa-miR-30c-1-3p, hsa-miR-30c-2-3p, hsa-miR-3163, hsa-miR-3179,
hsa-miR-3189-3p, hsa-miR-3190-5p, hsa-miR-32-3p, hsa-miR-363-3p, hsa-miR-367-3p, hsa-miR-4253, hsa-miR-452-3p, hsa-miR-497-3p, hsa-miR-519d-3p, hsa-miR-520d-3p, hsa-miR-520g-3p, hsa-miR-520h, hsa-miR-524-3p, hsa-miR-526b-3p, hsa-miR-548g-3p, hsa-miR-554, hsa-miR-5590-3p, hsa-miR-570-3p, hsa-miR-577, hsa-miR-582-3p, hsa-miR-597-5p, hsa-miR-615-3p, hsa-miR-616-3p, hsa-miR-639, hsa-miR-641,
hsa-miR-668-3p, hsa-miR-873-5p, hsa-miR-877-3p, hsa-miR-93-3p
